Organism: Homo sapiens
Source: Rat Genome Database disease ontology annotations
Evidence codes: EXP inferred from experiment; IAGP association of genotype and phenotype

Genes annotated directly (1):
- RAB3GAP2 (RAB3 GTPase activating non-catalytic protein subunit 2): EXP from CTD; IAGP from ClinVar; IAGP from ClinVar PMID:16199547; 5 more

Further genes annotated to more specific terms (7):
- KLB (klotho beta)
- IGSF10 (immunoglobulin superfamily member 10)
- TUBB3 (tubulin beta 3 class III)
- FGFR1 (fibroblast growth factor receptor 1)
- ARHGAP35 (Rho GTPase activating protein 35)
- ARHGAP5 (Rho GTPase activating protein 5)
- RAB3GAP1 (RAB3 GTPase activating protein catalytic subunit 1)

Disease: Martsolf Syndrome
Identifier: DOID:9006949
Synonyms: cataract-intellectual disability-hypogonadism syndrome; cataract-mental retardation-hypogonadism
Parent terms: is a autosomal recessive disease; is a syndromic intellectual disability; is a hypogonadism; is a syndrome; is a cataract
Child terms with annotated genes: Martsolf syndrome 1 (7); Martsolf Syndrome 2 (1)
